# X-linked cleft palate with or without ankyloglossia

Organism: Xenopus laevis
Source: Alliance of Genome Resources disease annotations
Evidence codes: IEA electronic annotation

A cleft palate that has material basis in mutation in the TBX22 gene on chromosome Xq21.

Associated genes (2):
- tbx22.L (T-box 22 L homeolog): implicated via orthology, IEA based on TBX22 (Hsa)
- tbx22.S (T-box 22 S homeolog): implicated via orthology, IEA based on TBX22 (Hsa)

Identifier: DOID:0060613
Synonyms: CPX; X-linked cleft palate; X-linked cleft palate and ankyloglossia
Parent terms: is a X-linked monogenic disease; is a cleft palate
